GO term: synaptic vesicle endocytosis
Species: Caenorhabditis elegans
Database: Gene Ontology annotations
Description: A vesicle-mediated transport process, in which the synaptic vesicle membrane constituents are retrieved from the presynaptic membrane on the axon terminal after neurotransmitter secretion by exocytosis. Synaptic vesicle endocytosis can occur via clathrin-dependent and clathrin-independent mechanisms.
Identifier: GO:0048488
Parent terms: is a presynaptic endocytosis; part of synaptic vesicle recycling
Child terms with annotated genes: synaptic vesicle budding from presynaptic endocytic zone membrane (2); synaptic vesicle uncoating (1); clathrin-dependent synaptic vesicle endocytosis (1)
Aspect: biological process
Evidence codes: IBA biological aspect of ancestor; IDA direct assay; IEA electronic annotation; IMP mutant phenotype

Genes annotated directly (4):
- apa-2 (AP-2 complex subunit alpha): involved in, IDA PMID:23482940; IMP PMID:23482940
- snt-1 (C2 domain-containing protein;Synaptotagmin-1): involved in, IMP PMID:11245684; IEA
- unc-11 (Phosphatidylinositol-binding clathrin assembly protein unc-11): involved in, IMP PMID:10397769; IEA
- unc-26 (Synaptojanin): involved in, IMP PMID:10931870; IBA

Genes annotated directly: involved in, IBA (4):
- unc-41 (Putative stoned B-like protein)
- lpd-3 (Bridge-like lipid transfer protein family member 1 C-terminal domain-containing protein)
- nlg-1 (Carboxylesterase type B domain-containing protein;Neuroligin-1)
- inpp-5K (Inositol polyphosphate 5-phosphatase)

Further genes annotated to more specific terms (2):
dyn-1, itsn-1
